Propanoate metabolism
Homo sapiens, miEAA, KEGG mature

microRNAs (537):
hsa-let-7a-5p, hsa-let-7b-5p, hsa-let-7c-5p, hsa-let-7d-5p, hsa-let-7e-5p, hsa-let-7f-5p, hsa-let-7g-5p, hsa-let-7i-5p, hsa-miR-1-3p, hsa-miR-100-5p, hsa-miR-101-3p, hsa-miR-106a-5p, hsa-miR-106b-5p, hsa-miR-1200, hsa-miR-1207-5p, hsa-miR-122-5p, hsa-miR-1226-3p, hsa-miR-1228-3p, hsa-miR-1234-3p, hsa-miR-124-3p, hsa-miR-1247-3p, hsa-miR-1250-3p, hsa-miR-1252-3p, hsa-miR-1252-5p, hsa-miR-1255b-2-3p,
hsa-miR-1257, hsa-miR-125b-5p, hsa-miR-1269a, hsa-miR-1269b, hsa-miR-1271-3p, hsa-miR-1273h-5p, hsa-miR-1279, hsa-miR-1282, hsa-miR-1285-3p, hsa-miR-1288-3p, hsa-miR-1288-5p, hsa-miR-1291, hsa-miR-1293, hsa-miR-1297, hsa-miR-1304-3p, hsa-miR-130a-5p, hsa-miR-130b-5p, hsa-miR-1343-3p, hsa-miR-135a-5p, hsa-miR-135b-5p, hsa-miR-142-3p, hsa-miR-143-3p, hsa-miR-143-5p, hsa-miR-144-3p, hsa-miR-148b-3p,
hsa-miR-149-3p, hsa-miR-149-5p, hsa-miR-150-5p, hsa-miR-152-3p, hsa-miR-153-5p, hsa-miR-155-5p, hsa-miR-15a-5p, hsa-miR-15b-3p, hsa-miR-15b-5p, hsa-miR-16-5p, hsa-miR-17-5p, hsa-miR-182-3p, hsa-miR-182-5p, hsa-miR-1827, hsa-miR-183-5p, hsa-miR-185-5p, hsa-miR-186-3p, hsa-miR-186-5p, hsa-miR-190a-3p, hsa-miR-190a-5p, hsa-miR-190b-5p, hsa-miR-191-5p, hsa-miR-1910-3p, hsa-miR-1911-3p, hsa-miR-192-5p,
hsa-miR-193b-3p, hsa-miR-195-5p, hsa-miR-196a-5p, hsa-miR-197-3p, hsa-miR-1976, hsa-miR-200b-3p, hsa-miR-202-3p, hsa-miR-203a-3p, hsa-miR-204-5p, hsa-miR-20a-5p, hsa-miR-20b-5p, hsa-miR-210-3p, hsa-miR-211-3p, hsa-miR-211-5p, hsa-miR-214-5p, hsa-miR-215-3p, hsa-miR-215-5p, hsa-miR-216a-5p, hsa-miR-216b-5p, hsa-miR-218-5p, hsa-miR-219a-2-3p, hsa-miR-219b-3p, hsa-miR-221-3p, hsa-miR-222-3p, hsa-miR-223-5p,
hsa-miR-2355-5p, hsa-miR-23a-3p, hsa-miR-23b-3p, hsa-miR-23c, hsa-miR-24-3p, hsa-miR-2467-3p, hsa-miR-25-3p, hsa-miR-26a-5p, hsa-miR-26b-5p, hsa-miR-29c-3p, hsa-miR-302a-3p, hsa-miR-302a-5p, hsa-miR-302b-3p, hsa-miR-302c-3p, hsa-miR-302d-3p, hsa-miR-302e, hsa-miR-302f, hsa-miR-3064-3p, hsa-miR-3064-5p, hsa-miR-3065-3p, hsa-miR-3074-5p, hsa-miR-30a-5p, hsa-miR-30b-3p, hsa-miR-31-5p, hsa-miR-3116,
hsa-miR-3119, hsa-miR-3122, hsa-miR-3123, hsa-miR-3125, hsa-miR-3126-3p, hsa-miR-3127-3p, hsa-miR-3133, hsa-miR-3135b, hsa-miR-3151-5p, hsa-miR-3159, hsa-miR-3165, hsa-miR-3166, hsa-miR-3174, hsa-miR-3176, hsa-miR-3184-3p, hsa-miR-3187-3p, hsa-miR-3187-5p, hsa-miR-3188, hsa-miR-3190-5p, hsa-miR-3192-5p, hsa-miR-3194-3p, hsa-miR-32-5p, hsa-miR-320c, hsa-miR-320e, hsa-miR-324-3p,
hsa-miR-324-5p, hsa-miR-328-3p, hsa-miR-328-5p, hsa-miR-329-3p, hsa-miR-331-3p, hsa-miR-335-5p, hsa-miR-339-5p, hsa-miR-33a-5p, hsa-miR-340-3p, hsa-miR-342-3p, hsa-miR-34a-3p, hsa-miR-34a-5p, hsa-miR-34b-3p, hsa-miR-34c-5p, hsa-miR-361-3p, hsa-miR-3612, hsa-miR-3616-5p, hsa-miR-362-3p, hsa-miR-363-5p, hsa-miR-3646, hsa-miR-3650, hsa-miR-3652, hsa-miR-365a-3p, hsa-miR-365b-3p, hsa-miR-3664-5p,
hsa-miR-3679-3p, hsa-miR-3680-3p, hsa-miR-3689a-3p, hsa-miR-3689b-3p, hsa-miR-3689c, hsa-miR-3690, hsa-miR-3714, hsa-miR-372-3p, hsa-miR-373-3p, hsa-miR-374a-5p, hsa-miR-375-3p, hsa-miR-377-5p, hsa-miR-378a-3p, hsa-miR-378a-5p, hsa-miR-378b, hsa-miR-378c, hsa-miR-378d, hsa-miR-378e, hsa-miR-378f, hsa-miR-378h, hsa-miR-378i, hsa-miR-383-3p, hsa-miR-383-5p, hsa-miR-3910, hsa-miR-3913-3p,
hsa-miR-3913-5p, hsa-miR-3916, hsa-miR-3919, hsa-miR-3922-3p, hsa-miR-3926, hsa-miR-3937, hsa-miR-3941, hsa-miR-3942-3p, hsa-miR-3945, hsa-miR-3976, hsa-miR-410-3p, hsa-miR-421, hsa-miR-422a, hsa-miR-423-3p, hsa-miR-425-5p, hsa-miR-4251, hsa-miR-4252, hsa-miR-4253, hsa-miR-4254, hsa-miR-4257, hsa-miR-4261, hsa-miR-4276, hsa-miR-4279, hsa-miR-4282, hsa-miR-4284,
hsa-miR-4297, hsa-miR-4305, hsa-miR-431-5p, hsa-miR-4311, hsa-miR-4324, hsa-miR-4326, hsa-miR-4421, hsa-miR-4430, hsa-miR-4433a-3p, hsa-miR-4433b-5p, hsa-miR-4435, hsa-miR-4436b-3p, hsa-miR-4446-5p, hsa-miR-4447, hsa-miR-4455, hsa-miR-4458, hsa-miR-4465, hsa-miR-4466, hsa-miR-4472, hsa-miR-4474-3p, hsa-miR-4480, hsa-miR-4483, hsa-miR-4496, hsa-miR-449a, hsa-miR-449b-5p,
hsa-miR-4500, hsa-miR-450a-1-3p, hsa-miR-450b-3p, hsa-miR-450b-5p, hsa-miR-4515, hsa-miR-4520-2-3p, hsa-miR-4520-3p, hsa-miR-4524b-3p, hsa-miR-4529-3p, hsa-miR-455-3p, hsa-miR-455-5p, hsa-miR-4632-5p, hsa-miR-4636, hsa-miR-4639-3p, hsa-miR-4646-3p, hsa-miR-4649-3p, hsa-miR-4654, hsa-miR-4659a-3p, hsa-miR-4659b-3p, hsa-miR-4665-3p, hsa-miR-4670-3p, hsa-miR-4684-5p, hsa-miR-4705, hsa-miR-4709-3p, hsa-miR-4713-3p,
hsa-miR-4715-3p, hsa-miR-4722-3p, hsa-miR-4728-5p, hsa-miR-4733-3p, hsa-miR-4735-5p, hsa-miR-4740-3p, hsa-miR-4740-5p, hsa-miR-4747-5p, hsa-miR-4753-3p, hsa-miR-4755-3p, hsa-miR-4755-5p, hsa-miR-4763-3p, hsa-miR-4764-5p, hsa-miR-4768-3p, hsa-miR-4769-5p, hsa-miR-4770, hsa-miR-4772-3p, hsa-miR-4776-3p, hsa-miR-4777-5p, hsa-miR-4785, hsa-miR-4789-5p, hsa-miR-4790-3p, hsa-miR-4793-3p, hsa-miR-4794, hsa-miR-4797-5p,
hsa-miR-483-3p, hsa-miR-484, hsa-miR-486-5p, hsa-miR-489-3p, hsa-miR-490-3p, hsa-miR-491-3p, hsa-miR-491-5p, hsa-miR-494-3p, hsa-miR-498-5p, hsa-miR-5000-5p, hsa-miR-5001-3p, hsa-miR-5002-5p, hsa-miR-5004-3p, hsa-miR-5006-3p, hsa-miR-5007-5p, hsa-miR-500b-3p, hsa-miR-5010-3p, hsa-miR-5011-5p, hsa-miR-504-3p, hsa-miR-505-5p, hsa-miR-506-3p, hsa-miR-507, hsa-miR-508-5p, hsa-miR-5100, hsa-miR-511-3p,
hsa-miR-516a-3p, hsa-miR-516b-3p, hsa-miR-5186, hsa-miR-5187-5p, hsa-miR-5189-5p, hsa-miR-518d-5p, hsa-miR-518e-5p, hsa-miR-518f-5p, hsa-miR-5190, hsa-miR-5196-5p, hsa-miR-5197-5p, hsa-miR-519a-5p, hsa-miR-519b-5p, hsa-miR-519c-5p, hsa-miR-519d-3p, hsa-miR-520a-3p, hsa-miR-520b-3p, hsa-miR-520c-3p, hsa-miR-520c-5p, hsa-miR-520d-3p, hsa-miR-520e-3p, hsa-miR-520f-3p, hsa-miR-520g-3p, hsa-miR-520g-5p, hsa-miR-520h,
hsa-miR-522-5p, hsa-miR-523-5p, hsa-miR-526a-5p, hsa-miR-526b-3p, hsa-miR-541-3p, hsa-miR-544a, hsa-miR-544b, hsa-miR-548a-3p, hsa-miR-548an, hsa-miR-548ao-5p, hsa-miR-548au-3p, hsa-miR-548ax, hsa-miR-548c-3p, hsa-miR-548s, hsa-miR-550a-3-5p, hsa-miR-550a-5p, hsa-miR-550b-2-5p, hsa-miR-557, hsa-miR-5581-5p, hsa-miR-5582-5p, hsa-miR-5585-5p, hsa-miR-568, hsa-miR-5680, hsa-miR-5691, hsa-miR-5698,
hsa-miR-5699-3p, hsa-miR-5707, hsa-miR-573, hsa-miR-574-5p, hsa-miR-577, hsa-miR-579-3p, hsa-miR-580-3p, hsa-miR-582-5p, hsa-miR-588, hsa-miR-592, hsa-miR-595, hsa-miR-596, hsa-miR-597-5p, hsa-miR-603, hsa-miR-6076, hsa-miR-6086, hsa-miR-6088, hsa-miR-609, hsa-miR-612, hsa-miR-6134, hsa-miR-615-3p, hsa-miR-619-5p, hsa-miR-623, hsa-miR-627-3p, hsa-miR-636,
hsa-miR-638, hsa-miR-6499-3p, hsa-miR-650, hsa-miR-6504-3p, hsa-miR-6504-5p, hsa-miR-6511a-5p, hsa-miR-6512-3p, hsa-miR-6513-5p, hsa-miR-6514-3p, hsa-miR-6516-5p, hsa-miR-654-5p, hsa-miR-655-5p, hsa-miR-660-3p, hsa-miR-661, hsa-miR-664a-5p, hsa-miR-664b-3p, hsa-miR-6720-5p, hsa-miR-6721-5p, hsa-miR-6727-3p, hsa-miR-6728-5p, hsa-miR-6734-3p, hsa-miR-6735-5p, hsa-miR-6742-5p, hsa-miR-6745, hsa-miR-6747-3p,
hsa-miR-6747-5p, hsa-miR-6748-5p, hsa-miR-6749-3p, hsa-miR-675-5p, hsa-miR-6751-5p, hsa-miR-6752-5p, hsa-miR-6756-3p, hsa-miR-6756-5p, hsa-miR-6758-5p, hsa-miR-6762-5p, hsa-miR-6766-5p, hsa-miR-6769a-5p, hsa-miR-6769b-5p, hsa-miR-6771-3p, hsa-miR-6772-5p, hsa-miR-6773-3p, hsa-miR-6775-3p, hsa-miR-6776-5p, hsa-miR-6778-3p, hsa-miR-6779-5p, hsa-miR-6780a-5p, hsa-miR-6783-3p, hsa-miR-6785-5p, hsa-miR-6787-3p, hsa-miR-6788-3p,
hsa-miR-6790-3p, hsa-miR-6791-3p, hsa-miR-6793-3p, hsa-miR-6794-3p, hsa-miR-6795-5p, hsa-miR-6796-5p, hsa-miR-6797-3p, hsa-miR-6799-5p, hsa-miR-6803-5p, hsa-miR-6805-3p, hsa-miR-6807-5p, hsa-miR-6808-5p, hsa-miR-6809-5p, hsa-miR-6811-3p, hsa-miR-6815-5p, hsa-miR-6817-3p, hsa-miR-6821-3p, hsa-miR-6823-5p, hsa-miR-6827-3p, hsa-miR-6829-3p, hsa-miR-6832-3p, hsa-miR-6835-5p, hsa-miR-6836-3p, hsa-miR-6842-3p, hsa-miR-6842-5p,
hsa-miR-6845-5p, hsa-miR-6847-3p, hsa-miR-6847-5p, hsa-miR-6849-3p, hsa-miR-6851-3p, hsa-miR-6856-5p, hsa-miR-6857-3p, hsa-miR-6859-5p, hsa-miR-6860, hsa-miR-6862-5p, hsa-miR-6865-5p, hsa-miR-6867-5p, hsa-miR-6869-5p, hsa-miR-6872-3p, hsa-miR-6875-3p, hsa-miR-6879-3p, hsa-miR-6879-5p, hsa-miR-6883-5p, hsa-miR-6885-5p, hsa-miR-6887-3p, hsa-miR-6887-5p, hsa-miR-6889-3p, hsa-miR-6890-3p, hsa-miR-6893-5p, hsa-miR-7106-5p,
hsa-miR-7107-5p, hsa-miR-7109-5p, hsa-miR-7110-5p, hsa-miR-7150, hsa-miR-7151-3p, hsa-miR-7152-5p, hsa-miR-7161-3p, hsa-miR-7162-5p, hsa-miR-766-3p, hsa-miR-769-3p, hsa-miR-7703, hsa-miR-7843-5p, hsa-miR-7845-5p, hsa-miR-7849-3p, hsa-miR-7850-5p, hsa-miR-7851-3p, hsa-miR-7855-5p, hsa-miR-7977, hsa-miR-8057, hsa-miR-8063, hsa-miR-8080, hsa-miR-8485, hsa-miR-873-5p, hsa-miR-877-3p, hsa-miR-887-5p,
hsa-miR-924, hsa-miR-92a-2-5p, hsa-miR-92a-3p, hsa-miR-92b-3p, hsa-miR-92b-5p, hsa-miR-93-3p, hsa-miR-93-5p, hsa-miR-935, hsa-miR-940, hsa-miR-942-3p, hsa-miR-98-5p, hsa-miR-99a-5p
